# abnormal brain wave pattern

Organism: Mus musculus
Source: Mouse Genome Informatics, Mammalian Phenotype annotations of single-gene genotypes

any anomaly in the standard pattern of rhythmic and rapid fluctuation of electrical potential between parts of the brain, often visualized on an electroencephalogram (EEG); the pattern is often measured to diagnose neurological conditions such as seizure disorders (epilepsy)

Genes whose perturbation gives this phenotype (55):
- Cacng2 (calcium channel, voltage-dependent, gamma subunit 2): Cacng2<stg>/Cacng2<stg> PMID:15283975; Cacng2<stg>/Cacng2<stg> PMID:2289471
- Ap3d1 (adaptor-related protein complex 3, delta 1 subunit): Ap3d1<mh>/Ap3d1<mh> PMID:2778559
- Per2 (period circadian clock 2): Per2<M1Btlr>/Per2<M1Btlr>
- Cacna1i (calcium channel, voltage-dependent, alpha 1I subunit): Cacna1i<em1Jqp>/Cacna1i<em1Jqp> PMID:32066662
- ras (resistance to audiogenic seizures): ras/ras PMID:972955
- Frrs1l (ferric-chelate reductase 1 like): Frrs1l<tm1b(EUCOMM)Hmgu>/Frrs1l<tm1b(EUCOMM)Hmgu> PMID:30692144
- nmf63: nmf63/nmf63
- Gjd2 (gap junction protein, delta 2): Gjd2<tm1Mony>/Gjd2<tm1Mony> PMID:11516404
- Lrrc4b (leucine rich repeat containing 4B): Lrrc4b<tm1Lex>/Lrrc4b<tm1Lex> PMID:31166939
- Senp2 (SUMO/sentrin specific peptidase 2): Senp2<tm1Eyeh>/Senp2<tm1Eyeh> PMID:25189211
- Nos1 (nitric oxide synthase 1, neuronal): Nos1<tm1Plh>/Nos1<tm1Plh> PMID:12738065
- Scn1a (sodium channel, voltage-gated, type I, alpha): Scn1a<tm1Wac>/Scn1a<+> PMID:16921370
- Scamp5 (secretory carrier membrane protein 5): Scamp5<tm1Smoc>/Scamp5<tm1Smoc> PMID:32020363
- Aldh5a1 (aldhehyde dehydrogenase family 5, subfamily A1): Aldh5a1<tm1Kmg>/Aldh5a1<tm1Kmg> PMID:15262267
- Scn10a (sodium channel, voltage-gated, type X, alpha): Scn10a<Psm>/Scn10a<Psm> PMID:22087007
- Bsn (bassoon): Bsn<tm1Gund>/Bsn<tm1Gund> PMID:12628169
- Pcdh19 (protocadherin 19): Pcdh19<tm1Tac>/Pcdh19<+> PMID:29301106
- Chrm3 (cholinergic receptor, muscarinic 3, cardiac): Chrm3<tm1Jwe>/Chrm3<tm1Jwe> PMID:16110248
- Elavl3 (ELAV like RNA binding protein 3): Elavl3<tm1.1Rbd>/Elavl3<tm1.1Rbd> PMID:22998874; Elavl3<tm1.1Rbd>/Elavl3<+> PMID:22998874
- Trpm2 (transient receptor potential cation channel, subfamily M, member 2): Trpm2<tm1Yamo>/Trpm2<tm1Yamo> PMID:26311765
- Cacnb4 (calcium channel, voltage-dependent, beta 4 subunit): Cacnb4<lh>/Cacnb4<lh> PMID:12223573
- Hnrnph2 (heterogeneous nuclear ribonucleoprotein H2): Hnrnph2<em1Jpat>/Y PMID:37463454
- Chrna4 (cholinergic receptor, nicotinic, alpha polypeptide 4): Chrna4<tm1Dra>/Chrna4<tm1Dra> PMID:12623222; Chrna4<tm1Jbou>/Chrna4<+> PMID:17146052; Chrna4<tm1Jbou>/Chrna4<tm1Jbou> PMID:17146052; 2 more
- Arx (aristaless related homeobox): Arx<tm1.1Jno>/Y PMID:19587282
- Cstb (cystatin B): Cstb<tm1Rm>/Cstb<tm1Rm> PMID:12934064
- Snap91 (synaptosomal-associated protein 91): Snap91<tm1.1Tmar>/Snap91<tm1.1Tmar> PMID:26412491
- Elfn1 (leucine rich repeat and fibronectin type III, extracellular 1): Elfn1<tm1.1Jaru>/Elfn1<tm1.1Jaru> PMID:25047565
- Sstr1 (somatostatin receptor 1): Sstr1<tm1Dric>/Sstr1<tm1Dric> PMID:15548214
- Kdm1a (lysine (K)-specific demethylase 1A): Kdm1a<tm1Ebg>/Kdm1a<tm1Ebg> PMID:24735673
- Epm2a (epilepsy, progressive myoclonic epilepsy, type 2 gene alpha): Epm2a<tm1Kzy>/Epm2a<tm1Kzy> PMID:12019206
- Cacna2d2 (calcium channel, voltage-dependent, alpha 2/delta subunit 2): Cacna2d2<ent>/Cacna2d2<ent> PMID:14660671; Cacna2d2<du-2J>/Cacna2d2<du-2J> PMID:11487633
- Gabrg2 (gamma-aminobutyric acid type A receptor, subunit gamma 2): Gabrg2<tm1Spet>/Gabrg2<tm1Spet> PMID:17947380
- Mecp2 (methyl CpG binding protein 2): Mecp2<tm1.1Jae>/Y PMID:22119903; Mecp2<tm1.1Joez>/Y PMID:22119903
- Cm (coloboma deletion region): Cm/+ PMID:9132997
- Nos2 (nitric oxide synthase 2, inducible): Nos2<tm1Lau>/Nos2<tm1Lau> PMID:12738065
- Foxo6 (forkhead box O6): Foxo6<tm1Abru>/Foxo6<tm1Abru> PMID:23222102
- Hivep2 (human immunodeficiency virus type I enhancer binding protein 2): Hivep2<tm1Sis>/Hivep2<tm1Sis> PMID:23389689
- Shank3 (SH3 and multiple ankyrin repeat domains 3): Shank3<tm1.1Cya>/Shank3<tm1.1Cya> PMID:31275112
- Ryr2 (ryanodine receptor 2, cardiac): Ryr2<tm2Amks>/Ryr2<+> PMID:18483626; Ryr2<tm1Slh>/Ryr2<+> PMID:27482086
- Scn1b (sodium channel, voltage-gated, type I, beta): Scn1b<tm1.1Bion>/Scn1b<tm1.1Bion> PMID:20628201
- Ube3a (ubiquitin protein ligase E3A): Ube3a<tm1Alb>/Ube3a<+> PMID:9808466; Ube3a<tm1Jwf>/Ube3a<+> PMID:15921919
- Kcnc2 (potassium voltage gated channel, Shaw-related subfamily, member 2): Kcnc2<tm1Rudy>/Kcnc2<tm1Rudy> PMID:11124984
- sps (spontaneous seizure): sps/sps PMID:6822232
- Slc2a1 (solute carrier family 2 (facilitated glucose transporter), member 1): Slc2a1<Rgsc200>/Slc2a1<+> PMID:31399478
- Gad1 (glutamate decarboxylase 1): Gad1<tm1(Gria2)Mony>/Gad1<tm1(Gria2)Mony> PMID:11248119
- Pcmt1 (protein-L-isoaspartate (D-aspartate) O-methyltransferase 1): Pcmt1<tm1Shs>/Pcmt1<tm1Shs> PMID:9482793
- Hnrnpu (heterogeneous nuclear ribonucleoprotein U): Hnrnpu<em1Frk>/Hnrnpu<+> PMID:37782669
- Kcna2 (potassium voltage-gated channel, shaker-related subfamily, member 2): Kcna2<tm1Tem>/Kcna2<tm1Tem> PMID:17925011
- Neurod1 (neurogenic differentiation 1): Neurod1<tm1Mjts>/Neurod1<tm1Mjts> PMID:10639171
- Cacna1a (calcium channel, voltage-dependent, P/Q type, alpha 1A subunit): Cacna1a<tm1Hssh>/Cacna1a<tm1Hssh> PMID:10611370
- Sstr2 (somatostatin receptor 2): Sstr2<tm1Pce>/Sstr2<tm1Pce> PMID:15548214
- Slc2a3 (solute carrier family 2 (facilitated glucose transporter), member 3): Slc2a3<Gt(XG611)Byg>/Slc2a3<+> PMID:18780771
- Slc9a9 (solute carrier family 9 (sodium/hydrogen exchanger), member 9): Slc9a9<tm2d(KOMP)Wtsi>/Slc9a9<tm2d(KOMP)Wtsi> PMID:29362376
- Rai1 (retinoic acid induced 1): Rai1<tm1Jrl>/Rai1<tm1Jrl> PMID:17517686; Rai1<tm1Jrl>/Rai1<+> PMID:17517686
- Lamp5 (lysosomal-associated membrane protein family, member 5): Lamp5<em1Lmit>/Lamp5<em1Lmit> PMID:35780436

Further genes annotated to more specific terms (13):
Cntnap2 Dnm1 Gabbr2 Git1 Kcna1 Lgi1 Nalcn Npas2 Per1 Per3 S1pr2 Sik3 Slc17a8

Identifier: MP:0004994
Synonyms: abnormal ECoG pattern; abnormal EEG pattern; abnormal electrocorticogram pattern
Parent terms: is a abnormal nervous system electrophysiology
Child terms with annotated genes: abnormal interictal brain wave pattern (5); abnormal brain alpha wave pattern (3); abnormal brain theta wave pattern (7); abnormal brain delta wave pattern (8); abnormal ictal brain wave pattern (4)
